Melphalan
Homo sapiens, miEAA, SM2miR mature

microRNAs (2):
- hsa-miR-16-5p
- hsa-miR-15a-5p
